histone H4 acetylation (GO:0043967)
Drosophila melanogaster, FlyEnrichr library GO Biological Process 2018

Set type: genes annotated to a Gene Ontology biological process

Genes (21):
- Ada2a (transcriptional Adaptor 2a)
- Ada3 (transcriptional Adaptor 3)
- Atac1 (Ada2a-containing complex component 1)
- Atac2 (Ada2a-containing complex component 2)
- Brca2 (BRCA2, DNA repair associated)
- CG12316 (uncharacterized protein)
- dgt1 (dim gamma-tubulin 1)
- DMAP1 (DNA methyltransferase 1 associated protein 1)
- Elp4 (Elongator complex protein 4)
- Gcn5 (Gcn5 acetyltransferase)
- Hat1 (Histone acetyltransferase 1)
- Hcf (Host cell factor)
- mof (males absent on the first)
- MRG15 (MORF-related gene 15)
- msl-1 (male-specific lethal 1)
- msl-2 (male-specific lethal 2)
- msl-3 (male-specific lethal 3)
- nej (nejire)
- Rcd1 (Reduction in Cnn dots 1)
- Taf1 (TBP-associated factor 1)
- Tip60 (Tat interactive protein 60kDa)
